Organism: Homo sapiens
Source: DISEASES (Jensen lab), experiments channel; confidence from 1 to 5

Genes annotated directly: confidence 2, TIGA (20):
- N4BP2L1 (NEDD4 binding protein 2 like 1)
- APOM (apolipoprotein M)
- DPP6 (dipeptidyl peptidase like 6)
- PSMA4 (proteasome 20S subunit alpha 4)
- FRY (FRY microtubule binding protein)
- HLA-DQA1 (major histocompatibility complex, class II, DQ alpha 1)
- MORF4L1 (mortality factor 4 like 1)
- CHRNA5 (cholinergic receptor nicotinic alpha 5 subunit)
- ADAMTS7 (ADAM metallopeptidase with thrombospondin type 1 motif 7)
- SLC6A18 (solute carrier family 6 member 18)
- CHRNB4 (cholinergic receptor nicotinic beta 4 subunit)
- BRCA2 (BRCA2 DNA repair associated)
- CLPTM1L (CLPTM1 like)
- N4BP2L2 (NEDD4 binding protein 2 like 2)
- ZAR1L (zygote arrest 1 like)
- CHRM2 (cholinergic receptor muscarinic 2)
- HYKK (hydroxylysine kinase)
- TERT (telomerase reverse transcriptase)
- SLC6A3 (solute carrier family 6 member 3)
- CHRNA3 (cholinergic receptor nicotinic alpha 3 subunit)

Genes annotated directly: confidence 1, TIGA (149):
ABCB1 ABT1 ACTMAP ACTR3B AGBL3 AHCY ASIP BTN1A1 BTN2A1 BTN2A2 BTN3A1 BTN3A2 BTN3A3 CADPS2 CARMIL1 CNTNAP2 CYP2A6 CYP2A7 CYREN DCAF16 DDX52 EGLN2 EIF2S2 FAM184B FEZF1
GNL1 GPNMB GPX6 GRM8 H1-2 H1-3 H1-4 H1-5 H1-6 H2AC1 H2AC11 H2AC12 H2AC15 H2AC16 H2AC17 H2AC4 H2AC6 H2AC7 H2AC8 H2BC1 H2BC10 H2BC11 H2BC12 H2BC15 H2BC17
H2BC3 H2BC4 H2BC5 H2BC6 H2BC7 H2BC8 H2BC9 H3C11 H3C12 H3C4 H3C6 H3C7 H3C8 H4C11 H4C12 H4C13 H4C3 H4C4 H4C5 H4C6 H4C7 H4C8 H4C9 HDAC9 HFE
HLA-C HLA-DOB HLA-DQB2 HMGN4 HNF1B IGF2BP3 IGFBP1 IGFBP3 KLHL7 LCORL LHX6 MAD1L1 MALSU1 MIA MKLN1 MORN5 MRM2 MRRF MUC22 NCAPG NDUFA8 NEU1 NKAPL NOTCH4 NUP42
OR2B2 OR2B6 OR2J2 OR2W1 PDS5B PGBD1 POLR1H POM121L2 PON1 PPP1R9A PRSS16 RAB4B RAD52 RALY RBM18 RUNDC3B SCGN SEMA3C SLC17A1 SLC17A4 SLC25A40 SNRPA STRA8 TMEM140 TNXB
TP63 TPRG1 TRIM26 TRIM27 TTLL11 TWIST1 VARS2 WDR91 WNK1 ZKSCAN3 ZKSCAN4 ZKSCAN8 ZNF165 ZNF184 ZNF311 ZNF322 ZNF391 ZNF92 ZSCAN12 ZSCAN16 ZSCAN23 ZSCAN26 ZSCAN31 ZSCAN9

Term: lung squamous cell carcinoma
A non-small cell lung carcinoma that has material basis in the squamous cell.
Identifier: DOID:3907
Synonyms: epidermoid carcinoma of lung; epidermoid cell carcinoma of the lung; LUSC; SCC - Squamous cell carcinoma of lung; Squamous cell carcinoma of lung; squamous cell carcinoma of the lung
Parent terms: is a squamous cell carcinoma; is a lung non-small cell carcinoma
